# regulation of microtubule polymerization or depolymerization

Organism: Schizosaccharomyces pombe
Source: Gene Ontology annotations
Aspect: biological process
Evidence codes: IBA biological aspect of ancestor

Any process that modulates the frequency, rate or extent of microtubule polymerization or depolymerization by the addition or removal of tubulin heterodimers from a microtubule.

Genes annotated directly (1):
- mal3 (microtubule-binding protein Mal3): involved in, IBA

Further genes annotated to more specific terms (1):
- pka1 (cAMP-dependent protein kinase catalytic subunit Pka1)

Identifier: GO:0031110
Parent terms: is a regulation of microtubule cytoskeleton organization
Regulates: regulates microtubule polymerization or depolymerization
Child terms with annotated genes: positive regulation of microtubule polymerization or depolymerization (1); regulation of microtubule depolymerization (1)
